# episodic memory defect leukoencephalopathy

Organism: Homo sapiens
Source: GenCC gene-disease validity submissions

Genes (1):
- LAMB1 (laminin subunit beta 1): supportive (autosomal dominant, Orphanet) PMID:37063705

Identifier: MONDO:0971077
